Organism: Homo sapiens
Source: Harmonizome dataset TISSUES Text-mining Tissue Protein Expression Evidence Scores
Set type: tissue
Association: protein-tissue associations from automated text-mining of biomedical literature
Measurement: association by text-mining

Genes (1650):
INS POMC ALB ESR1 GCG CD4 GNRH1 KLK3 ERBB2 TP53 GOT2 PTH PRL GOT1 ALPP ALPL ALPG REN TG IGF1 SST AR PGR TRH CAT
SOD2 DECR1 GSTA1 GSTA2 GSTA4 GSTA3 AKT1 TGFB1 TNF BRCA1 CYP2B6 CRH GPX1 AFP GPX4 GPX5 EGFR DNAH8 CASP3 LEP GGT1 CD79A ACE CYP2E1 CDH1
FOS NGF CALCA CD86 AVP CCND1 IL6 NR3C1 BRCA2 PCNA CYP3A4 CYP1A2 IL1B FN1 BAX CYP1A1 TF GHRH PPIG ACP3 CSN1S1 F2 NPY HRAS NPS
HSD3B1 JUN GAST GCK CD40 CCK CHGA INSR TPO FTH1 PPARG FTL CD44 STAT3 UGT1A1 CD80 MTOR SMUG1 SHBG PPARA IFNA1 GSR UGT1A9 RET IL2
CD83 PTEN KRAS NPPA MMP2 VIP PTGS2 UGT1A4 UGT1A5 APOB TH AHR G6PD SRC MMP9 CYB5A CYP2D6 UGT1A8 CD34 FASN UGT1A10 ESR2 UGT1A7 FOXP3 ICAM1
CYP2D7 G6PC1 PKM TLR4 CYP2C9 PYGM MGAM ADCY2 SREBF1 TSHR CALM2 CALM1 HLA-B CALM3 CSF2 PYGL PYGB POR GLB1 CYP7A1 PPY UGT1A3 CRP GGT2P IGFBP3
AQP2 GRP HSPA4 MEN1 LYZ SULT2A1 KRT7 TTR ABCB1 PKLR GHRL THY1 STAR VEGFA HNF1A TAC1 CYP21A2 IAPP CDKN2A CST3 MUC1 BCL2L1 CDKN1A CTSD FSHR
SLC35A2 PARP1 FASLG TAT KNG1 RNASEH2A PLA2G1B B2M GAL DNTT ODC1 WT1 LDLR ENO2 CCR7 AMH HMOX1 HAMP PLG NR1H4 APOE LCN2 NRAS CD68 FOXM1
ZNF135 CABIN1 BIRC5 HMGCR AGT ANXA5 SERPINA7 CYP2C19 CD40LG CASP8 HLA-A GH1 CCL2 MET TIMP1 IRS1 IL4 VDR CP SLC2A2 SRY UGT1A6 NPHS1 IL10 LPA
APOA1 CYP2A6 NR3C2 GUSB PLAU LEPR TDO2 HLA-C ACTG1 CD209 HCRT FBXL20 DPP4 TSPO ACTB CTSB SYP TLR9 CYP11B2 TLR2 TNFSF10 GHR HNF4A DBH IGF2
KRT20 CREB1 HK1 FGF2 LRSAM1 NT5E HIF1A CASR NR1I3 CDK2 ADCYAP1 NOTCH1 LPL KRT19 NR5A1 GSTM2 PTHLH MPO GAPDH IGFBP1 EDN1 HFE AKR1B1 BCL2 CASP9
BCHE SCARB1 CFTR FGF1 JAK2 FBP1 IGF1R MUC5B IL1A HSP90AA1 NTS PDPN ABCC2 NCAM1 F8 ABCA1 CDK4 PNMT DHFR ABCC8 NOS3 ABCB11 HBE1 CCN2 GSTP1
OTC CD5 HSD17B6 KRT8 MAPK8 SCD CTLA4 KRT5 MYD88 SMAD2 PRLR BCL6 HBA2 ABCG2 VEGFC HPGDS CYP2C8 LRP2 PC LAP3 HPR NQO1 HBA1 PAX8 SPP1
SORD ITGAM GAD2 MUC2 PER2 NR1I2 THRB FOLH1 STAT1 CCR5 TLR7 CORT NKX2-1 HP SLCO1B1 IRS2 SLC5A5 ERBB3 LTF PDYN ACHE NR0B1 FDX1 KCNJ11 TSHB
FST SERPINE1 KRT18 PGF LHCGR FGF23 F3 TRAC ZHX2 INHA TFRC CDKN1B B3GAT2 SERPINA6 MDM2 TXNRD2 CSN2 LGALS3 CYP1B1 SMAD3 AGRP H3-3B H3-3A H3-7 CXCL10
TLR3 SLC10A1 CD276 CCL21 PKD1 AANAT RAC1 RB1 SREBF2 RAC3 CXCL12 SERPINC1 GNRHR EPHX1 ABCC3 NPHS2 GIP TIMP2 SCN10A TXN CTSS MDH2 PTPN11 NFKBIA ITGA2
PAH MDH1 ABCB4 PENK CYP19A1 FOXO1 SMAD4 AGXT TJP1 HSD11B2 AOX1 EDNRA PFKM IL2RA SOCS3 TERT UCP2 SLC2A1 IFNA2 HNF1B CAV1 CYP11B1 FURIN UGT2B7 SIRT1
GJA1 GLUL ACLY NPR1 HDAC9 EIF2AK3 FLT1 ASGR1 GLS THRA CD19 HAVCR1 VWF TMPRSS2 ASGR2 CD69 GUCY2C CRHR1 VCAM1 MTTP LCK CDC42 EDA MAPK3 TNFRSF1A
HSD17B1P1 CTNNB1 GLS2 IGFBP2 MME ATP4A APP CCNB1 EGR1 PLAT GNAS ATP12A CCL19 MAOA AIRE ATM SELL HSD11B1 HGF KL PAX2 IDH2 MKI67 IDO1 GDF9
PRF1 ADM CD24 COMT MYC NFIB GCGR LALBA PYY TYMS PIK3CA FLT3 RASSF1 CARD17P HMGB1 KRT14 SSTR2 RPS6KB1 ELANE CDH2 SOX9 CXCL8 TGFBR2 BCL2L11 CYP17A1
MMP7 MAOB MRC1 CTSL TOP1 NFIC SULT1A1 GRB2 NFIX PTPN12 GLP1R SLCO1B3 PTPRD MLANA PIP CD1C GHSR BGLAP CA2 NFIA CRYZ PTPN3 UMOD SERPINB1 EPO
ABCC4 B3GAT1 AGTR1 GSS DDC PDGFB ICAM3 CYP27B1 XDH XIAP CD6 PROM1 CSH2 AOC3 STK11 LCAT SLC26A4 CCL3 TRPC6 LPO ADA ERBB4 KCNJ1 MMP1 NFE2L2
EPHX2 DDIT3 SLC22A6 ACE2 FGFR2 CD38 AREG GZMB SLC22A8 DNMT3B CCL4 MC4R FOXL2 ALAD ATP7B HDC DCT CD36 PTPRC CCKAR RAG2 ALAS1 RXRA SMAD7 OCLN
CXCR3 CSH1 CCKBR NOS2 ATP7A PTPA RGN PNLIP NR0B2 CD1D CDK1 MNX1 SPINK1 LGALS4 MLXIPL DAO XBP1 ANPEP IL18 TYR MUC6 C3 ALDH2 NEUROG3 PER1
THRSP SP1 ASS1 CARTPT CALR PFKFB3 SCARB2 INSL3 CPT1A OPRM1 SGK1 BMP7 KLK1 FADS2 HBEGF FGFR1 AMACR MIR21 AQP1 FOXA2 LY75 CNR1 COG2 MAGEA3 MAPK14
SERPINA1 FUT4 DIO2 RETN MGAT5 IFNL3 BECN1 SELENOS MC2R ATP11A LDHA PTCH1 MX1 NF1 MLH1 SDS CDX2 ARSH HSP90B1 RARA STX1A FECH SEBOX HLA-DRB1 ACOX1
SAA1 DMRT1 SHH ITGAE MIB1 OXTR IGHV3-30 SDHB OSTC HPX KITLG CLOCK ERVW-1 EZR EIF4EBP1 HSPD1 CEL CREM AQP5 PROP1 NME2 CLDN7 MB EPCAM CES1
PNPLA3 PTPN1 ABCG1 TAP1 MBTPS1 OXT DPYD MMP14 KDR ASMT CXCL9 AQP3 SSTR5 CCL13 EZH2 CD81 LGALS7 DNMT1 NMU CXCR4 SLC6A7 FGF21 CCR2 MBP CPE
GPC3 NEUROD1 TNC GATA3 H2AX FBLL1 TSC2 CCND2 RPS6 CLDN1 GCLC FHIT CRY1 PKD1P6 BDNF F9 ALK CHGB AKR1A1 ABCC1 CBS FOXA1 ANXA2 BMP15 CTSC
SULT1E1 NCOA1 HDAC1 APOC3 PRSS1 HPRT1 SSTR1 HMX1 GHRHR MPV17 IFNB1 KLK2 FGF7 LGALS1 CETP FSCN1 TYMP CD46 MIF STAT5B MSH2 AMBP CALB1 SCG2 CA9
GJB1 CCL5 PLEK PDX1 KISS1R GDNF LOX MGP SERPINA4 AVPR2 PTGER4 RAD51 BCR LYVE1 CS OAT CXCL13 STAT5A DPAGT1 HTR1A FAH TGFB2 GK PROS1 SYNPO
CHRM3 PXN EEF2 IGFBP5 TST TNS1 GNA11 DLL1 APRT CYLD SELE HMGA2 TSLP REL TNFSF13B IGF2R CXCR5 ADRB2 UROD CCL20 NR1H3 JAG1 TPH1 CRAT PRDX5
S100A4 BTC SERPINB6 PKD2 PRTN3 PAX4 THBS1 PRKN GSK3B RAG1 ATIC DIO1 CLU FBL GNA15 HSPA8 SLC16A2 NGFR SULT1A4 NR5A2 CD7 NSF CTH CLEC4C PTGS1
BMP4 UGT2B4 CCR6 PTGDS GATA4 RBP1 GSTM1 KISS1 SCP2 SLCO1C1 OPTN RARS1 CTRL ACACA MUC4 FADS1 UCP1 CPB1 KYAT1 SELP KEAP1 CR1 NCOR1 H2AC18 H2AC19
AKT2 BHMT ABCG5 PON1 H2AC20 ST8SIA2 LATS1 CUBN TNFRSF1B GLI1 CYP11A1 YBX1 LDHC LIPE STS IRF7 FOXP2 SKP2 CELA1 STX2 DRD2 PCSK9 TUBA1A CD27 CASP7
CD2AP RIGI PMEL RELA ANXA1 OGDH CELA3B VCL IRF3 TFF1 F7 AHSG ANK1 SLC5A8 F5 UGT2B10 TRPV5 COASY IL1RN ITGA4 SDC2 MSH6 CD55 CD48 NELFCD
CHAT GPER1 RELB HPSE LAMP1 VHL APOA2 ATF4 TFF3 MAT1A THBD TPM3 KLF10 PIK3C2A IRF1 SLCO4A1 CXCL1 NME1-NME2 TICAM2 TFR2 PRKAR1A STAT6 SDHD GBA1 HJV
TGFBR1 UGT2B15 MMP11 NHERF1 IL17A MAPT DNASE1 ID1 EIF2S1 EIF4E CEBPB ILK IL7 SHMT1 SRD5A2 CANX NOX4 SDC1 TRPC3 PTTG1 ETS1 MARS1 UCN P4HB ERAS
NAT1 WNK4 BSG DICER1 GPT NPPC FADD P2RY2 IL7R CPS1 PGRMC1 ADIPOR2 CALB2 ACKR1 PIGR CYP2A13 CD59 DNM2 CFH MMP3 STC1 ADRA1D FYN SLC22A1 MECOM
ADIPOR1 TYRO3 GJB6 UGT2B11 PIDD1 RHO FRY MGAT4C TCF7L2 CHEK2 DHRS9 CISH ALDH1A1 CDK6 DBI M6PR GPX3 AICDA ETV4 EPOR AMD1 CPA6 GNMT CD9 POU1F1
CLPS CCND3 ABCG8 SCG5 PRNP NES GP2 GFAP GC CYP20A1 CD82 MAPK9 CHKA SMPD1 THPO CREBBP GADD45A LAMP3 KCNQ1 PIWIL1 COL18A1 FGD1 REG3A SAG RAF1
LTBR CHRFAM7A BMP6 MMD CLDN4 PLIN2 CNTN5 TGFB3 AKR1C1 TBX1 TALDO1 PSCA PSMC6 MMP13 GRPR NANOG PEBP1 ERCC1 MCM8 SLC12A3 HMGA1 GLA ITGAL HESX1 PRKDC
FGFR4 GPI CD163 TLR1 ZEB1 FSCN3 SYK ERN1 PAM ACO2 SUCLG2 PDGFRB SLC12A1 AKR1C3 NOTCH2 GFER PRSS3 MAP2 ALAS2 AIFM1 KCNMA1 CD58 FSHB EIF3A SOCS2
MSMB HSD3B2 FER CCL22 ACTN4 ME3 TIMP3 LDHB TRIM37 CDSN FDFT1 AHCY NOTCH2NLA DIABLO H4C3 H4C2 H4C1 H4C6 H4C5 H4C4 H4C12 H4C11 H4C9 H4C8 H4C13
H4C16 MSN H4C15 H4C14 GNAQ PEMT PNP TRPV1 MT2A FSCN2 LMNA USF1 NFAT5 RNASE1 ADH1B SOX2 ME1 CRHR2 ENGASE LHX3 RBP4 CCR1 HRH2 CHEK1 MAP4
MTHFR AQP4 S100A9 GLO1 ANXA7 MAT2A ME2 CGA PKHD1 UGT2B17 TBX21 LTA ADRA1B SERPINB3 ABO TFF2 ASL ARG1 ADRA1A ATF6 BMI1 PGK1 PAK1 NLE1 SLC10A2
SCNN1A SDF4 JAK1 SYCN DGAT1 GNRH2 IFI30 NAMPT IFNG ADH4 HSPG2 APCS MFGE8 PCK1 AKR1C4 GSN TLR5 LY96 PPARD PRRC2A PCSK1 CRY2 AMY2A MLX SLCO2B1
ZP3 HSD17B1 TKT CST4 CCL17 SLC4A4 MMP10 SCNN1G UTS2 TFPI TGM2 DIO3 ATP6AP2 COL1A2 SEM1 IL3 TRHR CDIPT CYP27A1 ARNT TAS1R3 GCKR GATM TOP2A CA3
SEPSECS LAD1 LHB NID1 RAC2 PPARGC1A MAPK1 CBL GSTT1 CTSH CD22 HSPA5 NAT2 CLCN5 EEF1A1 IRF6 GDF15 CEBPD FGF4 CYP4A11 SLC22A2 KLKB1 SLC18A2 EDNRB NRP1
CDC25A NCOA2 GSTT4 NIT1 CHRNA4 ALPI COL4A3 ANGPT2 RDX ENPEP CEACAM1 ISL1 CGB8 MMUT ANKRD11 FOXE1 UGP2 HSF1 SLC6A4 PLCG1 OSM C5AR1 PRLH SLC11A2 PCSK2
RAB3A TACR1 FGF10 EDN3 HLA-E SAA2 MC3R HPN RUNX3 EMP1 IRF4 CTSA CGB3 PHB1 MADCAM1 CDKN1C CLCNKB SQLE MTA1 PTS DLK1 VIPR1 CLEC4M ARG2 CLDN3
APAF1 MPIG6B SHMT2 SLC30A8 PLA2G2A ADH5 RAB3D MDK SSTR3 ALDH3A2 SLC3A1 SCTR CSK NOTCH4 FFAR1 DES CAST BIRC3 CGB5 DDX21 STAB2 PLK1 MTR LARS1 GDA
RALA MIXL1 PNOC WNK1 PKN1 HADHA ADAM17 CGB7 MCM7 TCF7 CCNE1 CSNK2B CLDN16 SFN TMPRSS15 RARB CDC25C SUOX SERPINA5 SPARC ID2 PTGIR P2RX7 ELAVL1 EREG
TTPA AIP SPG7 CSF1R YY1 MAGEA1 MVK FGF19 SLC9A3 APOLD1 FLCN ANGPT1 PGC PI3 DCN HMGCS2 LIG3 BIRC2 HPGD CTCF RDH11 ITGB1 SPHK1 PDE5A MAGEC1
NDUFAB1 PAX5 CNOT2 CD8B SERPINF2 CD33 ADK PALB2 AGER CA4 STRA8 BARD1 TBK1 TRPV6 PTGES JUND SDHC CDC73 TLR8 MYB IL6R TXNIP PCK2 PTPRN ALOX5
NPC1 MICA CLEC2B SIRPA HMBS CEACAM6 FKBP5 HLA-G DGAT2 TCF3 FLT4 MAGEA4 S100P HNMT SCGB1A1 KLRK1 CLEC10A HBB CD207 PER3 SOCS1 SERPINB8 ADH1A CBLIF MGMT
ATF3 FOXN1 HRH1 PCTP ABHD14A TBP DUOX2 SSTR4 RAB1B WNT5A IFNA17 MIR221 PTF1A H6PD HAND2 CTTN ARF3 AKR1C2 PIGA EPHA2 PREP ARRB1 MAML2 CADM1 CXCR2
GPT2 ADRA2A CD1B NLRP3 PDZK1 PAPSS1 ID3 HAL NOD2 HAS2 USF2 WNT3A NUCLEOLIN LDHAL6A TNFRSF11B GAD1 ADRB1 ENO1 ST6GAL1 ITGB3 KLF6 PAX6 UCP3 FUT2 CYP24A1
TGM4 OGG1 F2RL1 TPM1 BTG2 OGT LAMB2 PDGFRA MEA1 DHDH ATG5 FMO3 ALDH1B1 ARSA DPEP1 B4GALT5 SAR1A IARS1 CYGB NEDD4L TXNL4B DDO CYCS PDXP TSKU
PRKCSH DBT CXCL2 ACD STXBP1 SIRT3 PGD ATP8B1 PLTP TXNRD1 OCRL JAK3 AMHR2 SNAP23 CX3CR1 MRPS7 MAF SLC40A1 MAP2K4 AXL ESRRA HEXD NKX2-2 AURKA SYT1
ITGA6 SLC34A1 NOS1 CALCR AQP7 SLC8A1 BMP2 CLEC3A ARF6 PDE4A KLF4 KYNU ARRB2 ANG IFNA21 IL13 CA6 CASP2 TFAP2A LAMP2 UGCG RAP2B BDH1 YME1L1 MSLN
CYP3A7 PRDX1 SLC5A7 ENPP2 REG1A HAS1 PLIN1 VIM CFD FCGR1A MBL2 TREH AAAS AMY1C AMY1B TRAF3 FOSL1 AMY1A NDUFA5 PTER ACTA1 CYP26A1 MTDH NR2F2 HSD17B3
TNFRSF10B FLNA VGF CYP4F2 ERCC2 PLD2 IL5 VAMP2 PLA2G4A IL23A HHEX RHCG ASRGL1 XRCC6 NPR3 HNRNPC TRAF6 KCNE1 GATA6 TFE3 ZBTB16 CYP2J2 SLC17A5 SOX17 CXADR
TGM1 FTO SMO PLAG1 HK2 IDE SOS1 AQP8 DAZL TFAM CHST14 SPDEF TWIST1 CTNND1 GOLPH3 HCRTR1 HMGCS1 NR4A1 HEXA F10 NTRK1 AP1AR WWOX EWSR1 GJB2
IKBKB GIPR HSD17B2 DUOX1 PCLAF LHX4 NOG CYP2C18 EHHADH HDAC3 UGDH KAT5 SULT1A3 MN1 GYPC CMA1 CDO1 G6PC2 HEATR6 AVPR1B CRK TMEM11 CXCL11 RBPJ GRB7
BDKRB2 ADCY6 EEF1A1P6 NME4 MYLK SFRP1 MLN AMFR GPBAR1 ATG7 NMB LIG4 DNMT3A ECE1 PPP2CA LPIN1 ACMSD XRCC1 ETV1 AURKB LYN HBD S100A6 NME3 PPIA

Set: gland
A cell, group of cells, or organ of endothelial origin that selectively removes materials from the blood, concentrates or alters them, and secretes them for further use in the body or for elimination from the body. (BRENDA Tissue and Enzyme Source Ontology, BTO_0000522)
